# carcinoma cell

Organism: Homo sapiens
Source: TISSUES (Jensen lab), knowledge channel; confidence from 1 to 5
Aspect: BrendaTissueOBO

A cell of malignant new growth made up of epithelial cells tending to infiltrate the surrounding tissues and give rise to metastases.

Genes annotated directly: confidence 4, UniProtKB-RC (861):
PPIP5K1, LYSMD3, HAX1, RPS8, SLC9A4, STIP1, GALNT6, MSLN, LSM4, B3GALT5, TFAM, CEP290, POTEE, RGS12, UAP1, UBB, SLBP, MAPK7, RNF8, POTEF, SIGMAR1, YKT6, SLC25A38, CSTF3, HCFC1,
GPSM1, GNAL, YTHDF2, A8K613_HUMAN, ABLIM3, KIAA0586, BCR, SH2B1, ANGEL1, EVPL, SLA2, CRTC1, SRSF11, ZFHX3, PPP2R5C, ASMTL, TP53BP2, SLC9A6, SYCP1, PSMA6, CRTC3, ZCCHC3, ZNF664, TMTC4, TFR2,
CFAP298, GON4L, SNRPD2, WWOX, MCM10, HUNK, ETNK2, AXIN1, HNRNPK, AVPR2, SLC22A9, NR1I2, HIF1AN, TCF7L2, PCSK2, ANAPC5, PEX1, RABEP2, CA9, TESC, TGFB1, CCN4, IKBKG, CADPS2, ZNG1A,
EIF3M, PTPMT1, HTR1A, URGCP, CHRNA7, EIF3E, FNBP1L, MAD2L1, CORO7-PAM16, TMEM259, STK3, ZDHHC7, EIF6, RHOA, PARS2, RPGRIP1L, TNRC18, RNGTT, NEK1, PRMT5, ABI1, FKBP4, GPR35, PARD3, NDUFV3,
DGCR8, BOD1L1, TBC1D8B, EHD4, HAUS3, GCC2, EIF2B3, BFAR, CNIH1, HDLBP, COA4, FIBP, HMGB1, C2orf42, FNDC3B, LMO4, CDK1, PDCD11, WDR82, PSMC4, INO80D, DIAPH3, PMPCA, RPS12, RNF19A,
RPLP2, ROCK1, GAL3ST1, CTNNB1, SYNE4, ZNF770, MARS1, RHBDL2, CTNNA1, MAZ, CCT7, SCYL2, RPS15A, AHNAK2, RBPJ, ASNSD1, TMEM135, PTP4A2, LZTFL1, KLHL21, ANK3, TMEM161A, PRRC2B, TARS1, PIGT,
MUC1, RPL28, ZNF574, GTF3C3, TPTE, MYO10, PLAAT2, DGKD, DNAJA3, EPAS1, PPP2R5A, ATF5, LARP1, KRABD4, ZNF202, RIOK2, MAPK14, STK11IP, KTN1, CALML5, ACACA, BARD1, INF2, TPI1, PPP1R8,
ABCB6, OSER1, MRTFA, TPX2, SLC23A2, CEACAM1, TMEM63B, FBXO45, RTCB, RPL3, BRAF, ZBED8L, ANXA13, MTHFD1L, SEMA6B, AP5M1, S100A11, HBP1, KARS1, SMARCC1, IMMT, METTL17, GEMIN2, LONRF1, CBFA2T3,
KLHDC2, CAPZA2, FOXH1, CARMIL1, SUPT16H, ZNF416, CRMP1, PEPD, NEDD9, ZNF407, ZNF211, CASZ1, C1orf56, GABPB1, JTB, CEP85L, PIH1D1, ZNF140, RPL9, SMIM7, TRAF4, COL28A1, AZI2, SLC38A4, MPHOSPH10,
FAM174C, DIAPH1, RHNO1, MAPK8IP2, PI15, TUFT1, DTD1, SART3, ZNF138, UTP6, SARNP, LASP1, MUCL1, TP53I3, SPEF2, TIMP3, APEX1, ANKRD6, GLS2, NTRK1, MVK, SMAD2, PRPSAP1, ENAH, PPP2CB,
RHEB, KCNA5, NDUFB9, SRGAP2, DUSP23, EXOSC2, PRSS50, IFT46, PTBP1, DCAF12, RAE1, MEAK7, LIMA1, PARP16, IL13RA2, MAGED2, CALCR, VPS13C, HMGA2, PTPN13, DEAF1, ZFR, ALAS1, CLDN7, FBXO11,
ZNF155, TP73, NUB1, MRPL49, NENF, PPP2R3C, POMGNT1, PAX4, VWF, ESRP2, NONO, RBM48, PLXNB1, HDDC2, TSR1, HIVEP2, RNF43, KPNA1, KCNJ6, TUBB3, NOC3L, SNCG, ADHFE1, CRISPLD1, SULT1A1,
TUBG1, FAM76B, PACSIN3, GCC1, PTP4A1, OGT, SLC25A29, PCGF5, CUL1, ZNF692, MAML2, KPNA7, CHP2, RPP30, C9orf78, RBCK1, SUCLA2, MICALL1, TEX10, TPD52L1, BCAR1, ATIC, ADI1, RAP1B, HDGF,
TPD52, TGM2, CCDC40, ZNF324B, PLAAT3, TMEM238, ATAD1, LGALS3, CEP162, TESK1, DNAJA2, CAD, MAP3K8, COPRS, YWHAQ, MED15, COL4A3, DDX21, SUGT1, ICE2, BRD4, CD164, MDM4, USP7, UBA3,
KYNU, FOCAD, NIBAN1, CPSF3, CAMK2D, PHF20, PA2G4, AMDHD1, RABEP1, LMF1, PXYLP1, TRIM24, ZNF141, UBE2R2, ABCA5, TRMT10C, EMC10, LGALS4, ABCE1, GOLGA2, PGK1, ZBTB7A, SLC66A1, ZBTB14, MATR3,
UBE3A, LIMS1, ZNF621, HSPD1, H1-2, RPL29, IGF2BP2, TXNRD1, CCAR1, LIMK2, RRM2, MET, PGAM2, NIN, REV1, PDIA3, IL13RA1, RARB, GID8, RFC1, HERC6, PGAM1, EPCAM, CYFIP1, SLC38A5,
UBE3B, 61E3.4.4-001, BPHL, IQCB1, HLF, VPS54, USP48, ACSL5, ZFYVE26, RPS19, ABHD6, ATP9A, MAP4, PSMD3, SH3YL1, ERH, MAPK3, BTF3, NUGGC, SCAP, DNAJC11, STC2, CARS2, PSMD5, BLID,
CES2, WNK1, CD44, WRAP73, GABRB2, PHF11, SOD2, ACSS3, CCDC136, VHL, TPM3, ANXA7, SLC48A1, HEATR6, DHX33, PMCH, EGLN2, CWC22, CLIC5, B3GALT1, MMP13, KRT16, SERPINB3, CEP85, LDHA,
CDC20, MAPK8IP1, ADAM15, ZBTB17, TMEM176A, ZMYND8, NOB1, KLHL12, TMEM139, RBM25, TPT1, MT1H, MMP17, GZF1, SINHCAF, TRIM45, UBE2T, FTH1, CORO7, TFAP2B, MTDH, SRXN1, SYNCRIP, QARS, HDHD5,
VIM, UBE2K, RIMBP2, ABCG2, BAZ2B, RB1, CAMLG, OXSM, TFF1, RAN, PLS3, TRPC4AP, MAP1LC3B, NOL9, ARHGEF28, CHD9, INTS8, ECI2, MESD, KDM5B, B4DF76_HUMAN, CTAG2, RPAP1, RPL13, ZKSCAN1,
CRYAB, ZNF143, RBM5, UBR4, STK4, HIF1A, MIOS, PRLR, RPS27, ARMC10, STX4, PSMB5, WBP1L, IGHMBP2, ATP13A1, RBBP6, VARS1, KPNB1, PLK4, MUC21, RC3H2, GGT1, MT-CO3, ALKBH5, FERMT1,
EPHB2, NOTUM, KRT80, CENPF, RAB13, LRRC47, PSD3, TPP2, NRP1, RLIM, RETSAT, MYL12B, SP100, POU5F1B, MED6, ZNF322, GREB1, PRPS2, TXN, NUTM1, KRT81, UBE2V1, SORBS2, SIKE1, ISYNA1,
ASPM, CCT8, MYO5C, SLC46A3, UTP25, CACTIN, ZNF135, FBXO9, A8K854_HUMAN, GNL2, RBM15, TASP1, HNRNPC, CCT3, GABRA5, STK11, ADAM9, SEL1L2, PTOV1, WDCP, SFXN4, SF3A3, SPHK2, ERMP1, PSMD6,
FGF2, ZNHIT6, MED29, CDC37L1, ABHD2, BIRC5, MT-CO2, RPS3, CTSO, LPCAT2, CAV2, MFSD2A, SYBU, HSD17B13, ZNF133, RPS20, NOS2, DPP8, ATP6V1F, SMOX, PHF19, NCF2, NUBPL, ADGRE5, ZRSR2,
ACBD4, PYGB, GBA1, ERBB2, CA12, PCIF1, ZNF396, ZNF142, RNF128, ERBB4, SEC11A, DCAF1, P3H4, SRPRB, STEAP3, ODAM, ANXA2, USP15, LCK, PTK6, RPS6KA2, PKP4, UBE2S, TPM2, CDH17,
SMAD1, ING2, YWHAG, DUS2, CHEK1, DNM1L, SIRT5, HOXB7, DIP2A, RPS29, OXA1L, PPP4C, CACYBP, XPA, HSP90AA1, NDUFAF7, DEPDC1B, TERF2, BLTP2, RPL7, NRG1, PGR, AARS1, GEMIN8, WWP1,
GTF2I, KLF11, SESN2, CAMK2B, CLTC, KMT2A, NIP7, INTS3, USH1C, ARPIN-AP3S2, DTL, KIF14, EBAG9, SRSF1, NRF1, ESYT1, RPS27A, HSPB1, NOXA1, LMAN1, HAUS4, SLC25A3, MB21D2, GALNT2, DDX31,
TFAP2C, MAP7D1, FOS, TMEM184A, LYSMD4, MTARC2, YPEL3, MYH4, GLP1R, KIF16B, ATAD3A, SUMO1, H2BC17, ZNF134, ING1, OSGEP, OTUD4, ESR1, CENPK, RIC3, IGBP1, ETV5, CHD7, CPN2, SLC3A2,
ACTBL2, YIPF2, ZG16, ECD, DEPDC1, SLC11A2, ST13, ANKRD50, ABCB5, RNF125, ENGASE, LGALS1, NR4A1, TPH1, TNFRSF14, ZSCAN32, GCKR, PSMC5, WDR5, GYG2, IKZF5, TRAF3IP3, HMMR, THEMIS2, USP47,
C1orf116, MRPL22, KPNA2, ZNF397, ZC4H2, HSPA5, URI1, CEP170B, NCOR2, MOK, ZSCAN21, PCYOX1, WDR77, ZNF132, LMBR1, TPR, SRP14, ARL5B, NPIPB3, INO80C, ODR4, CTSB, CYP4Z1, DCAF11, DHRS2,
PTPRN, KRT7, EIF3A, CMAS, CENPE, UBC, TRIP10, NCOA1, LRRC59, VCPIP1, NUPR1, MFGE8, KRIT1, SCARB2, B4GALT5, CDK5RAP3, ZBTB35, IFI27L2, PSMC1, CCDC134, SLC12A8, PCSK6, NICN1, C14orf93, ZNF154,
GAPDH, STARD3, RNF31, DDOST, SNX14, COP1, PYROXD1, BRAP, KANSL1, ZC3H14, LZTR1, PPAT, NPAS1, PTPN14, PON3, CASC3, TPM1, NDUFA13, HAVCR2, PFKFB3, SAFB, ZW10, UBA52, INSIG1, TNKS2,
MKS1, TAOK2, NR5A2, PEX19, ZNF519, HDAC10, LMNA, CHAF1A, LGALS9, MRPL50, CD274, GUF1, SPNS1, NUDT6, INO80Cp, SPECC1L, ARHGAP44, ELMOD3, RER1, OGDH, SLC2A5, ACIN1, CANT1, ASH1L, RMND1,
APOF, CTC1, ACTN4, MAGEC2, LDHB, NCLN, RPS16, PPA2, RXRB, RPS6, CCNT1, ATRIP, FASTKD4, TBX3, C1orf159, FAM120C, ZNF136, ARHGAP35, EREG, RYR3, FBLIM1, ZNF513, SCAF11, ARPIN, KIF18A,
RRM1, DGAT2, SLC38A2, ZNF608, TYMS, ITPA, UMPS, RUVBL1, MSL3, TFDP3, G2E3

Identifier: BTO:0000176
Parent terms: is a epithelioma cell
Child terms with annotated genes: nasopharyngeal carcinoma cell (6); adenocarcinoma cell (788); lung adenocarcinoma cell (27)
